# DG(16:0/0:0/20:4n6)

Organism: Homo sapiens
Source: Harmonizome dataset HMDB Metabolites of Enzymes
Set type: metabolite
Association: protein-metabolite associations by manual literature curation
Measurement: association by literature curation

Genes (108):
DGKH, DGKI, ROCK1, PLCB3, MYO9B, GMIP, PRKCA, RASGRP4, ARHGAP45, VAV3, PLEKHM1, CDC42BPG, PLCD4, RASGRP2, AGK, PLCD1, CDC42BPB, CHPT1, LIPE, SGMS1, TRPC3, PRKCQ, DGKK, PLCB2, LIPG,
CIT, LIPF, TRPC7, ARHGAP29, PRKCG, MOGAT1, PRKCH, PLPP3, PGS1, UNC13A, PRKCB, DGAT2, PLCH1, CEL, LIPC, PNPLA3, DAGLB, CDS2, PLCG2, PLPP1, UNC13B, DGKA, AKAP13, TNS2, GAL3ST1,
VAV2, PLCE1, PNPLA2, SGMS2, ARAF, DGKD, PCYT1A, AWAT1, CDIPT, PRKD1, CDC42BPA, DGAT1, PLCZ1, PLCB1, DGKE, PNLIPRP3, PNLIPRP1, ROCK2, UNC13C, ARHGEF2, MOGAT3, PRKD2, PRKCI, STAC3, KSR2,
LPL, PNLIP, RASSF1, DGKQ, PRKD3, CDS1, DGKG, TRPC6, DGKB, KSR1, PLCB4, DAGLA, PRKCD, DEF8, PLCD3, PLCH2, PRKCZ, RAF1, PLEKHM3, BRAF, PRKCE, DGAT2L6, PITPNM1, AWAT2, PLPP2,
PLCG1, RASGRP1, MOGAT2, SLC27A1, ARHGEF28, PNLIPRP2, PNPLA4, RAPGEF2

Link: http://www.hmdb.ca/metabolites/HMDB56026
